Organism: Homo sapiens
Source: ChEA3 tissue library, fibroblast
Content: genes co-expressed with the factor in samples of this tissue

Co-expressed genes (300):
ABC8-43014700C16.1, RP1-196A12.1, NIFKP9, FAM204BP, NDUFB4P8, IL17C, HELQ, RP11-616K22.1, HMGB1P24, CNNM1, RPL5P4, CTC-412M14.5, AC074338.4, BRI3BPP1, AC007394.3, RP11-525G12.1, RP11-420K14.6, ZNF322P1, RP11-252I14.2, RP11-629O1.4, MED13P1, RP11-689J19.1, CDK15, MT1DP, GFM1,
ZNF407, SYCP2, RP11-401L13.4, GTF2IP23, LINC01556, RP11-369K16.1, TAF1A, OR7E24, PGGT1B, TBC1D24, AGAP4, ZNF335, TTC21A, SPATA1, APOC1P1, ZNF34, OR7E35P, CTD-2370N5.3, CEACAM22P, SEPTIN7P5, RP11-681H10.1, YWHAQP5, IGIP, RP11-307A17.2, DEMA1,
RP1-37M3.8, TCF23, PTPN7, LAMTOR5P1, IGHVII-30-43, TMEM105, ERGIC2, YIPF5, RP11-756A22.7, PRSS40A, VENTXP4, ANKRD36, CFAP97D1, AL353898.1, TFF2, SRSF11, BNIP3P28, TNFSF14, MOCS2, RP11-404P21.9, CTD-2547L16.3, AL365202.1, AGAP10P, DIRAS2, STMND1,
CD163, TERB1, VSTM1, KCNC2, AC110926.4, CDH12, GGT6, OVCH1, IKZF3, MYO1F, WDR97, AGAP7P, TASL, VAV1, MCOLN3, RP1L1, ARHGAP15, GMFG, CTC-281F24.3, AC073333.1, UBA6, RASGRP3, CYP1A2, RP11-474D14.2, NSUN4,
ZNF396, TRPM6, DUOX1, LRMDA, PRR19, GYG2P1, GNRH1, AL645728.1, IQCF3, PCID2, CTB-159G17.3, SLFN12L, TRPV3, LINC03042, AC008759.1, PRRG4, FGD5P1, AC004824.1, AC004824.2, MKRN9P, NYAP2, RP11-347J14.4, CTC-471F3.5, ARHGDIG, AKR1D1,
MEMO1P3, CYP2B7P, DIPK2A, RCSD1, CLPS, TRIM58, TMEM138, SLC13A5, DNAAF1, SIDT1, HSCB, RP11-270M14.1, ZNF169, MAGEB10, MEFV, RP11-382D8.5, MZB1, TBC1D30, LILRB1, RPL36AP13, RASSF6, AC016712.1, TBC1D27P, AC131263.1, RP11-624J6.2,
RSPH10B2, ODCP, MAP4K1, CD300LG, IARS2P1, FAM216A, ARL11, RSPH10B, CCDC57, ANKRD45, SLC30A2, RP11-231P20.2, ZNF410, RPP14, ATP1A4, KCNE1, ZNF345, TRA2A, AGXT, PSMD10P2, WNT9B, RP11-566K19.12, SOX7, PLA2G2D, TIMM23B,
FRMPD3, XXBAC-BCX105G6.12, SEC14L4, CLEC4C, PMS2P4, HAMP, C2orf81, PLA2G4E, RP13-580B18.1, NECTIN4-AS1, COL28A1, CA5B, NLRP12, UGT2A1, HTR3B, BRDT, HSPE1P3, NR1I3, IYD, CTB-134H23.3, OTUD6A, NOS2P3, RP11-226E21.4, RP11-260N14.1, FBXW10,
CYTH4, MTCO1P25, PLEKHD1, IL23R, DCDC1, SPATA6L, VSIG1, RP11-586D19.1, AC005086.2, SLC51A, AC090154.1, ODAPH, ZNF157, SYTL1, ZNF471, CFAP107, NAA20, PDE6A, RP13-198D9.4, AL691477.1, ZNF674, FFAR4, AC092933.4, CIBAR1P2, RP11-136H13.2,
FRMPD1, ZNF556, CCDC200, WBP2NL, ATP6V0D2, MRLN, ANKRD36C, RP11-536C10.3, SPN, SLIT1, HMGN2P46, CH17-60O17.11, IGHVII-44-2D, SCUBE3, TSLIG3C, MT-CO2, TMC2, ZNF251, SENP7, TOR1AIP2, PHAX, BP-2189O9.2, SULT2A1, RP11-809N15.3, LDHAL6CP,
MDS2, MRPS17P1, NCMAP, FUT6, THEM4, CXCL16, TMEM145, CARD14, PRR23C, MPV17L, DMBT1L1, CREG2, MYCBPAP, RP11-339B9.1, CELA2A, SNX15, RAP2B, PIP5K1P2, RENBP, RP11-347C12.3, TNFRSF9, RP3-499B10.3, RP11-583F2.1, CCDC142, HERC4,
MANSC1, ZNF665, RP11-175P13.3, SRARP, SLC52A3, TBXA2R, RPL23AP50, CR1, ANAPC1P1, CEP97, CCL28, CA6, KIF6, KLK10, AC007347.1, ZNF726, SLC26A8, SPATA31C1, LY9, AL354828.2, RP11-74M13.4, MUC21, FAM186A, FAM221A, RP11-551L14.4

Transcription factor: SP140L (SP140 like nuclear body protein)
